# contractile fiber

Organism: Homo sapiens
Source: Harmonizome dataset COMPARTMENTS Text-mining Protein Localization Evidence Scores
Set type: cellular component
Association: protein-cellular component associations from automated text-mining of biomedical literature
Measurement: association by text-mining

Fibers, composed of actin, myosin, and associated proteins, found in cells of smooth or striated muscle. (Gene Ontology, GO_0043292)

Genes (378):
TTN TNNT2 TNNI3 TPM1 NEB MYBPC3 MYOM2 MYH6 MYOT DNAH8 MYBPC2 OBSCN MB MYH7 LDB3 FLNC CSRP3 DMD VCL MYL2 CAPN3 MYOZ1 CRYAB CAST MYPN
NEBL ACTN2 MYL3 MYOZ2 TCAP TNNI1 FABP3 MYOM1 CKM TPM2 ANKRD2 NPPB NPPA CAPN2 MYBPC1 ANKRD1 MYOD1 SYNM PYGB PYGL PYGM TPM3 PDLIM3 TRIM63 ACTC1
BAG3 CASQ2 UNC45B PRKAG2 PLN MGAM CALM1 MYLK CALM3 CALM2 GATA4 CASQ1 HSPB2 MYOG DES GSN PIK3C2A MYL12A RYR1 CMYA5 FBXO32 FHL2 FN1 PFKM NRAP
DYSF CTNS ANK1 TNNI2 TMOD1 TNNT3 GJA1 PKLR TRIM32 TMOD4 C16orf82 MSTN CAV3 ACTA1 PKM CRP MEF2C MYL1 CFL2 SMYD1 DAG1 DNM2 PNMA2 ACTG1 TRIM55
PVALB PALLD GFAP CTSS TBX5 CKMT2 TLN2 CS CKB SRF FHL1 MYBPH S100A1 FKTN OBSL1 CSN1S1 ACHE ALB CDH2 MYOZ3 CACNA1S ENO3 RBM20 ATP2A2 MYF6
EDN1 INS TNNT1 CKMT1B SELENON RBM24 TPM4 MYOM3 MEF2A TRIM54 QDPR PIGM RYR2 CAVIN4 MYF5 CAPZB SPTB TRDN TMBIM4 DMPK CKMT1A MYH1 IGF1 MYH3 CALD1
ALPK3 PDE5A FHOD3 SYNPO2 ACE GOT2 FKRP GAPDH PGAM2 CCDC140 XIRP1 MMP10 PARVB LCN2 ITGA2B LIMS2 ANKRD23 SOD2 SGCD LIMS3 NCKIPSD JPH2 BPGM PGAM1 CAPZA3
YIPF1 ILK STAC3 PXN TCEA3 SIMC1 BAG1 CCDC9B MYOCD MIR22 XIRP2 CAPZA2 MYEF2 NEXN CTAG2 BBOX1 AK1 BCHE MEF2D CASP3 IKZF3 HSPB3 PAPPA MESP1 MYO1A
GDF15 FBXL22 HAND2 LMNA LRTM1 ANK2 MYO5A SMYD5 BAG2 CALR3 SMYD4 TLN1 ATP11A CA3 MLC1 PDLIM5 RDH11 MYL5 CAT MYL6B FTL SRC FTH1 FLNA HSPB7
PAX7 LRRC39 SRI TCF15 TAFAZZIN SMYD2 ZYX MTM1 FEN1 ACP3 BIN1 AKT1 RIPK4 GPX5 RCAN1 DCTN4 NBR1 ACTB GPX4 STYXL2 CNBP REN CTSB CST3 GPX1
MMP2 KCTD6 GPBP1 MYH2 LMOD3 LGALS3 DUSP29 AMPD1 APOLD1 CAMK2D HSP90AA1 ADM SFI1 POMK NOS1 ATE1 MYH7B HK1 ANK3 LRRC10 IGFN1 SORBS1 TNNC1 FMN1 RAVER1
BMP10 FRG1 SHC2 LAMP2 PRKD1 ITGB1 PFDN4 SORBS2 SLC4A1 DSP SGCG SLC8A1 INMT TYRO3 UTRN FBP1 ZFPM1 ALPP ALPG ALPL JMJD6 ATP12A AHNAK2 ATP4A CTSD
TUBE1 GOT1 MTOR FERMT2 DST ROCK1P1 NEURL1 TXLNB ACTA2 CAND2 NDUFB8 FILIP1L MYO1B HAND1 CTSL NOS3 MYH9 TMEFF2 EPB41L1 GATA6 NFATC4 PARVA C1QTNF3 MYH8 ITPA
HRAS GLB1 MYLK2 CAPNS1 CAMK2G ROCK1 CAMK2B LAMA2 BCO2 GNE EMD TRIM72 ENTREP3 ALDOC RCAN3 AKAP1 AHNAK NEURL2 HES3 LMCD1 FOXO3 ATP2A1 POTEI ACT DHX40
POTEF AR CAPN1 NES PTK2 GMEB1 ELP1 ENHO CACNA1D CD40LG USP13 GAA VPREB1 ERG TAC1 PTK7 NPY BCAN SLC3A2 GAL VIP TRIM37 PIWIL1 ITGA5 CALCA
ITGA4 YIPF2 CRIP3
